Organism: Bos taurus
Source: Gene Ontology annotations
Aspect: biological process
Evidence codes: IBA biological aspect of ancestor; IEA electronic annotation; ISS sequence or structural similarity

Genes annotated directly (4):
- LPCAT3 (lysophosphatidylcholine acyltransferase 3): involved in, IBA; IEA; ISS
- LPGAT1 (lysophosphatidylglycerol acyltransferase 1): involved in, IEA
- MBOAT2 (membrane bound O-acyltransferase domain containing 2): involved in, IEA
- PLA2G2F (phospholipase A2 group IIF): involved in, IEA

GO term: phosphatidylethanolamine acyl-chain remodeling
Remodeling the acyl chains of phosphatidylethanolamine, through sequential deacylation and re-acylation reactions, to generate phosphatidylethanolamine containing different types of fatty acid acyl chains.
Identifier: GO:0036152
Synonyms: phosphatidylethanolamine acyl-chain remodelling
Parent terms: is a phosphatidylcholine metabolic process
